Organism: Bos taurus
Source: Gene Ontology annotations
Aspect: molecular function
Evidence codes: IBA biological aspect of ancestor; IDA direct assay; IEA electronic annotation; ISS sequence or structural similarity

Genes annotated directly (7):
- INPP5B (inositol polyphosphate-5-phosphatase B): enables, IEA
- INPP5E (inositol polyphosphate-5-phosphatase E): enables, IEA; IBA
- INPP5J (inositol polyphosphate-5-phosphatase J): enables, IEA; IBA
- INPP5K (inositol polyphosphate-5-phosphatase K): enables, IEA
- OCRL (OCRL inositol polyphosphate-5-phosphatase): enables, IEA
- SYNJ1 (synaptojanin 1): enables, IDA PMID:9199318; IEA; ISS (has input 1D-myo-inositol 1,4,5-trisphosphate(6-); has input 1,2-dioctanoyl-sn-glycero-3-phospho-(1D-myo-inositol-3,4,5-trisphosphate)(7-); has input 1-phosphatidyl-1D-myo-inositol 4,5-bisphosphate(5-); has input 1,2-dioctanoyl-sn-glycero-3-phospho-(1D-myo-inositol-4,5-bisphosphate)(5-); has input 1,2-dioctanoyl-sn-glycero-3-phospho-(1'D-myo-inositol-5'-phosphate)(3-)); ISS (has input 1-phosphatidyl-1D-myo-inositol 4,5-bisphosphate(5-); has input 1,2-dioctanoyl-sn-glycero-3-phospho-(1D-myo-inositol-4,5-bisphosphate)(5-); has input 1-phosphatidyl-1D-myo-inositol 3,4,5-trisphosphate(7-); has input 1-phosphatidyl-1D-myo-inositol 4-phosphate(3-)); 2 more
- SYNJ2 (synaptojanin 2): enables, IEA; IBA

GO term: phosphatidylinositol-4,5-bisphosphate 5-phosphatase activity
Catalysis of the reaction: 1-phosphatidyl-1D-myo-inositol 4,5-bisphosphate + H2O = 1-phosphatidyl-1D-myo-inositol 4-phosphate + phosphate.
Identifier: GO:0004439
Synonyms: PI(4,5)P2 5-phosphatase activity
Parent terms: is a phosphatidylinositol phosphate 5-phosphatase activity; is a phosphatidylinositol-4,5-bisphosphate phosphatase activity
